# Osteophyte

Organism: Homo sapiens
Source: DisGeNET, all sources
Class: Disease or Syndrome

Score 0.1 to 0.3 (2):
- IGF1 (insulin like growth factor 1)
- GH1 (growth hormone 1)

Score below 0.1, mostly text-mined (89):
- VDR (vitamin D receptor)
- CMC1 (C-X9-C motif containing 1)
- GNAQ (G protein subunit alpha q)
- TGFB1 (transforming growth factor beta 1)
- CRP (C-reactive protein)
- MMP13 (matrix metallopeptidase 13)
- ACLY (ATP citrate lyase)
- COL2A1 (collagen type II alpha 1 chain)
- DMD (dystrophin)
- SPP1 (secreted phosphoprotein 1)
- TNF (tumor necrosis factor)
- VEGFA (vascular endothelial growth factor A)
- BEST1 (bestrophin 1)
- ASPN (asporin)
- ADH1B (alcohol dehydrogenase 1B (class I), beta polypeptide)
- BMP2 (bone morphogenetic protein 2)
- CAPG (capping actin protein, gelsolin like)
- RUNX2 (RUNX family transcription factor 2)
- CD14 (CD14 molecule)
- CD44 (CD44 molecule (IN blood group))
- CD68 (CD68 molecule)
- CPB1 (carboxypeptidase B1)
- CPB2 (carboxypeptidase B2)
- HAPLN1 (hyaluronan and proteoglycan link protein 1)
- CCN2 (cellular communication network factor 2)
- CTNNB1 (catenin beta 1)
- CTSB (cathepsin B)
- CTSK (cathepsin K)
- EGF (epidermal growth factor)
- F2RL1 (F2R like trypsin receptor 1)
- FGF2 (fibroblast growth factor 2)
- FOS (Fos proto-oncogene, AP-1 transcription factor subunit)
- FTH1 (ferritin heavy chain 1)
- HSPD1 (heat shock protein family D (Hsp60) member 1)
- HSPG2 (heparan sulfate proteoglycan 2)
- IL1B (interleukin 1 beta)
- IL6 (interleukin 6)
- CXCL8 (C-X-C motif chemokine ligand 8)
- IL17A (interleukin 17A)
- ITGAM (integrin subunit alpha M)
- JAK2 (Janus kinase 2)
- LBP (lipopolysaccharide binding protein)
- LEP (leptin)
- MATN3 (matrilin 3)
- CD46 (CD46 molecule)
- MMP3 (matrix metallopeptidase 3)
- MT-CO2 (mitochondrially encoded cytochrome c oxidase II)
- GADD45B (growth arrest and DNA damage inducible beta)
- NGF (nerve growth factor)
- TNFRSF11B (TNF receptor superfamily member 11b)
- PIP (prolactin induced protein)
- RREB1 (ras responsive element binding protein 1)
- CCL2 (C-C motif chemokine ligand 2)
- CCL17 (C-C motif chemokine ligand 17)
- STAT3 (signal transducer and activator of transcription 3)
- TGFB2 (transforming growth factor beta 2)
- TGFB3 (transforming growth factor beta 3)
- THBS1 (thrombospondin 1)
- THBS2 (thrombospondin 2)
- TUFT1 (tuftelin 1)
- UBE2V1 (ubiquitin conjugating enzyme E2 V1)
- WNT10B (Wnt family member 10B)
- ADAM15 (ADAM metallopeptidase domain 15)
- SOCS3 (suppressor of cytokine signaling 3)
- CD163 (CD163 molecule)
- KL (klotho)
- HDAC4 (histone deacetylase 4)
- PRG4 (proteoglycan 4)
- DKK1 (dickkopf Wnt signaling pathway inhibitor 1)
- ZNF629 (zinc finger protein 629)
- MINK1 (misshapen like kinase 1)
- FOXP3 (forkhead box P3)
- SOST (sclerostin)
- HSPA14 (heat shock protein family A (Hsp70) member 14)
- ZNF253 (zinc finger protein 253)
- PPP1R2C (PPP1R2 family member C)
- ZNF436 (zinc finger protein 436)
- SLC25A32 (solute carrier family 25 member 32)
- DOT1L (DOT1 like histone lysine methyltransferase)
- RSPO3 (R-spondin 3)
- ZNF569 (zinc finger protein 569)
- UCMA (upper zone of growth plate and cartilage matrix associated)
- ZNF763 (zinc finger protein 763)
- PEDS1 (plasmanylethanolamine desaturase 1)
- PEDS1-UBE2V1 (PEDS1-UBE2V1 readthrough)
- MIR17 (microRNA 17)
- NCF1 (neutrophil cytosolic factor 1)
- CCR2 (C-C motif chemokine receptor 2)
- TSL (testis-expressed, seven-twelve, leukemia)

UMLS: C1956089
